Gene set: mitochondrial intermembrane space (GO:0005758)
Species: Drosophila melanogaster
Database: FlyEnrichr library GO Cellular Component 2018
Set type: genes annotated to a Gene Ontology cellular component

Genes (13):
Cyt-c-d, HtrA2, CG42496, Cox17, CG44194, Dhod, CG17996, Adk2, Sdhaf3, prel, AIF, slmo, Cyt-c-p
